GO term: integrin alphav-beta1 complex
Species: Bos taurus
Database: Gene Ontology annotations
Description: An integrin complex that comprises one alphav subunit and one beta1 subunit.
Identifier: GO:0034682
Synonyms: alphav-beta1 integrin complex
Parent terms: is a integrin complex
Aspect: cellular component
Evidence codes: IBA biological aspect of ancestor

Genes annotated directly (1):
- ITGAV (integrin subunit alpha V): part of, IBA
